# sphingophospholipase activity

Organism: Aspergillus nidulans FGSC A4
Source: Gene Ontology annotations
Aspect: molecular function
Evidence codes: IEA electronic annotation

Catalysis of the hydrolysis of a sphingophospholipid.

Genes annotated directly (2):
- ANIA_00392 (endonuclease/exonuclease/phosphatase family protein): enables, IEA
- ANIA_03927 (inositol phosphosphingolipid phospholipase): enables, IEA

Identifier: GO:0120570
Parent terms: is a phospholipase activity
Child terms with annotated genes: sphingomyelin phosphodiesterase activity (2); inositol phosphosphingolipid phospholipase activity (1)
